acylglycerol biosynthetic process
Homo sapiens, Harmonizome dataset GO Biological Process Annotations 2015

The chemical reactions and pathways resulting in the formation of acylglycerol, any mono-, di- or triester of glycerol with (one or more) fatty acids. (Gene Ontology, GO_0046463)

Link: http://amigo.geneontology.org/amigo/term/GO:0046463
Set type: biological process

Genes (44):
- GPAT2 (glycerol-3-phosphate acyltransferase 2, mitochondrial)
- GPAT4 (glycerol-3-phosphate acyltransferase 4)
- AGPAT1 (1-acylglycerol-3-phosphate O-acyltransferase 1)
- MOGAT3 (monoacylglycerol O-acyltransferase 3)
- GK (glycerol kinase)
- FASN (fatty acid synthase)
- ACSL4 (acyl-CoA synthetase long chain family member 4)
- GPAM (glycerol-3-phosphate acyltransferase, mitochondrial)
- ANG (angiogenin)
- HSD17B12 (hydroxysteroid 17-beta dehydrogenase 12)
- AGPAT4 (1-acylglycerol-3-phosphate O-acyltransferase 4)
- GPD1L (glycerol-3-phosphate dehydrogenase 1 like)
- LPIN3 (lipin 3)
- ACSL1 (acyl-CoA synthetase long chain family member 1)
- ELOVL2 (ELOVL fatty acid elongase 2)
- AGPAT5 (1-acylglycerol-3-phosphate O-acyltransferase 5)
- LCLAT1 (lysocardiolipin acyltransferase 1)
- GPD1 (glycerol-3-phosphate dehydrogenase 1)
- GPAT3 (glycerol-3-phosphate acyltransferase 3)
- LPIN2 (lipin 2)
- DGAT1 (diacylglycerol O-acyltransferase 1)
- ACLY (ATP citrate lyase)
- LPCAT4 (lysophosphatidylcholine acyltransferase 4)
- ELOVL3 (ELOVL fatty acid elongase 3)
- MOGAT1 (monoacylglycerol O-acyltransferase 1)
- ACSL6 (acyl-CoA synthetase long chain family member 6)
- PLCE1 (phospholipase C epsilon 1)
- TECR (trans-2,3-enoyl-CoA reductase)
- PNPLA3 (patatin like domain 3, 1-acylglycerol-3-phosphate O-acyltransferase)
- ACSL5 (acyl-CoA synthetase long chain family member 5)
- ELOVL5 (ELOVL fatty acid elongase 5)
- AGPAT3 (1-acylglycerol-3-phosphate O-acyltransferase 3)
- ELOVL1 (ELOVL fatty acid elongase 1)
- SLC25A1 (solute carrier family 25 member 1)
- AGPAT2 (1-acylglycerol-3-phosphate O-acyltransferase 2)
- DGAT2 (diacylglycerol O-acyltransferase 2)
- ACACA (acetyl-CoA carboxylase alpha)
- ELOVL7 (ELOVL fatty acid elongase 7)
- MOGAT2 (monoacylglycerol O-acyltransferase 2)
- ELOVL6 (ELOVL fatty acid elongase 6)
- LPCAT1 (lysophosphatidylcholine acyltransferase 1)
- ELOVL4 (ELOVL fatty acid elongase 4)
- LPL (lipoprotein lipase)
- LPIN1 (lipin 1)
